Organism: Bos taurus
Source: Gene Ontology annotations
Aspect: biological process
Evidence codes: IEA electronic annotation

Genes annotated directly (1):
- C3 (complement C3): involved in, IEA

GO term: vertebrate eye-specific patterning
Early postnatal vertebrate developmental process, during which axons of retinal ganglion cells (RGCs), transmitting overlapping inputs from both eyes, segregate into distinct eye-specific non-overlapping regions in the dorsal lateral geniculate nucleus (dLGN) of the thalamus.
Identifier: GO:0150064
Synonyms: vertebrate eye-specific segregation
Parent terms: is a regionalization; part of central nervous system development; part of visual system development
